phosphatidylinositol bisphosphate binding (GO:1902936)
Caenorhabditis elegans, WormEnrichr library GO Molecular Function AutoRIF Predicted zscore

Set type: genes predicted for the term from their co-expression with genes already linked to it

Genes (200):
abt-4, acl-7, acy-3, adah-1, ads-1, adt-2, alh-8, alp-1, ampd-1, apm-1, B0302.5, B0303.11, bar-1, bcat-1, C10G8.8, C18B2.4, C18B2.5, C18E9.9, C23H3.2, C33D9.3, C34F6.10, C38H2.2, C44H9.5, C46G7.2, C49A9.9,
cah-3, camt-1, catp-7, cdap-2, ceh-18, cest-26, cest-32, clh-1, clp-4, cpna-1, cyp-33C7, dapk-1, dct-6, dec-7, dlk-1, dnbp-1, dnj-20, drh-2, eat-17, egl-15, egl-44, egl-8, ets-4, F02C12.1, F07A11.4,
F09F7.5, F09G2.1, F13D2.1, F22E12.1, F28C1.3, F32B5.6, F40A3.1, F40F8.5, F41C3.2, F42G2.2, F46G10.2, F46H5.7, F49E2.2, F54D1.6, F55A11.6, F55H12.3, F56D5.6, fard-1, fbl-1, fshr-1, fut-8, gba-1, gcp-2.1, gcy-28, gei-1,
gid-2, gly-6, gob-1, gon-2, gyg-1, H10D12.2, hir-1, hmit-1.3, hpo-34, hrg-11.3, hsp-25, hum-5, hum-8, hxk-2, ifb-1, ifo-1, ipla-7, irg-7, itr-1, itx-1, K02C4.5, K02D10.1, K04A8.1, K09E9.1, kcc-2,
ketn-1, kgb-1, kin-2, klf-1, klp-4, kola-2, kola-5, lec-5, let-23, lev-11, lfe-2, lpin-1, M04C3.1, mab-31, maph-1.1, math-26, math-27, math-3, math-4, mbl-1, mlc-2, mlk-1, mop-25.1, msi-1, mth-1,
ncr-1, nhl-1, nhr-14, nhr-27, nhr-5, nhx-4, nkb-3, nrfl-1, par-1, pes-7, pfas-1, pgp-11, plc-2, pmp-4, pmt-1, pod-2, ppm-2, prk-1, ptr-13, ptr-21, ptr-24, R07C12.2, R07E3.1, R09H10.5, R10E8.6,
R31.2, ras-2, rig-6, rskn-2, saeg-1, scav-1, scpl-1, sesn-1, sir-2.2, sma-10, sma-4, sma-5, sma-6, smp-2, soc-2, syx-2, T01E8.1, T02C5.1, T12D8.9, T19D12.2, T19D12.6, T21C9.6, T23F2.2, T28F3.8, tax-6,
tdo-2, tep-1, tps-1, trak-1, tre-4, ttr-41, tyr-6, unc-82, unc-83, unk-1, vha-11, vha-6, vhp-1, wdr-62, Y102A11A.3, Y43C5A.2, Y47G6A.5, Y51A2D.13, yap-1, zig-12, zipt-13, ZK1055.6, ZK121.2, ZK470.2, zmp-4
